Organism: Homo sapiens
Source: miEAA, miRWalk GO mature

microRNAs (14):
hsa-miR-548b-3p, hsa-miR-125a-5p, hsa-miR-30a-3p, hsa-miR-125b-5p, hsa-miR-769-3p, hsa-miR-193b-3p, hsa-miR-21-5p, hsa-miR-335-5p, hsa-miR-375-3p, hsa-miR-124-3p, hsa-miR-98-5p, hsa-miR-15b-5p, hsa-miR-148b-3p, hsa-miR-1-3p

microRNA set: GO0015297 antiporter activity
